TRAPPC6B
Homo sapiens, Enrichr library BioPlex 2017

Set type: proteins that physically interact with the named protein or belong to its complex
Resource: http://bioplex.hms.harvard.edu/

Genes (10):
- TRAPPC1 (trafficking protein particle complex subunit 1)
- TRAPPC5 (trafficking protein particle complex subunit 5)
- STMN4 (stathmin 4)
- TBC1D14 (TBC1 domain family member 14)
- KCTD3 (potassium channel tetramerization domain containing 3)
- TRAPPC12 (trafficking protein particle complex subunit 12)
- CCDC102B (coiled-coil domain containing 102B)
- BCL2L14 (BCL2 like 14)
- TRAPPC2 (trafficking protein particle complex subunit 2)
- GLB1 (galactosidase beta 1)
